Organism: Homo sapiens
Source: Enrichr library Rummagene transcription factors
Set type: gene sets mined from supplementary tables of open-access papers
Resource: https://rummagene.com/

Genes (800):
ABCC1, ABCC3, ABHD17C, ABHD2, ABHD3, ABHD4, ABITRAM, ABL2, ABR, ABTB1, ACCS, ACSL3, ACTN1, ACTR5, ADAR, ADGRE2, ADGRE5, ADGRG1, ADI1, ADIPOR1, AFG3L2, AGGF1, AGPS, AHNAK, AHNAK2,
AKAP13, AKIRIN2, AKT2, ALDH1L1, ALDH3B1, ALG2, ALG5, AMBRA1, AMOTL2, ANAPC11, ANK2, ANO6, ANP32B, ANXA1, ANXA3, AP1B1, AP1S2, APBA2, APOL6, APP, ARAP1, ARAP3, AREL1, ARFGEF2, ARHGDIB,
ARL4C, ARMC10, ARMC5, ARPC5L, ASXL2, ATF4, ATG3, ATOSB, ATP1B1, ATP2B4, ATP5MC1, ATP5MF, ATP5MG, ATP5MGL, AUH, B3GALNT2, B3GAT3, B3GNT2, BACH1, BASP1, BAZ2A, BCL11A, BCL2A1, BDH1, BICD1,
BIN1, BIRC6, BTBD19, C1RL, CACNA2D4, CACYBP, CAD, CALCOCO1, CALM2, CALR, CAMSAP2, CAMTA1, CAPN15, CAPN5, CAPRIN1, CAPZB, CAV2, CC2D1B, CCDC106, CCDC112, CCDC57, CCDC6, CCN1, CCN2, CCNB1,
CCND1, CCND3, CCNE2, CD44, CD47, CD99L2, CDC42EP1, CDCP1, CDH11, CDH13, CDK17, CDK18, CDK5RAP2, CDKN3, CEBPG, CEMIP, CENPH, CENPN, CEP170, CEP192, CHAMP1, CHD8, CHIC2, CHN1, CHST15,
CHST3, CHSY1, CIAO2A, CIITA, CKS2, CLASP1, CLCN6, CLDN4, CLEC16A, CLINT1, CLPTM1, CLTC, CLUH, CMAS, CMTM7, CNIH4, CNRIP1, COL4A5, COL6A3, COMMD7, COMTD1, COQ2, CORO1B, COTL1, CPT2,
CREB3L2, CREBBP, CRIP2, CRKL, CROCC, CRTAP, CRTC3, CSF1R, CSPG4, CST3, CTNNB1, CUL4A, CYTH4, DAP, DAPK3, DCUN1D3, DCUN1D5, DDR2, DDRGK1, DDX11, DDX11L8, DDX12P, DDX54, DGKD, DGKZ,
DHTKD1, DHX37, DHX40, DLG3, DLG5, DLGAP4, DMRTA1, DNAAF2, DNAJB11, DNAJC1, DOCK1, DOCK9, DOHH, DOP1B, DPH1, DST, DTNB, DUSP1, DVL2, E4F1, EBI3, EBPL, EED, EEF1A1, EEF1A1P5,
EEF2, EEFSEC, EHD2, EIF2S1, EIF4A3, EIF4EBP1, ELAVL1, ELK4, EMB, EMC8, EMG1, EML2, ENTPD6, EPS15, ERAP1, ERBIN, ERH, ERRFI1, ETS2, EXOSC8, EXOSC9, EZH2, FADD, FAM13B, FAM174C,
FAM50A, FAM53C, FAM81A, FANCL, FASTK, FAXDC2, FBRSL1, FBXO32, FBXO34, FDX1, FGFRL1, FHL1, FILIP1, FKBP5, FLNB, FLNC, FN1, FNDC3A, FOSL1, FRYL, FSTL3, GAA, GADD45B, GCN1, GGNBP2,
GIGYF2, GLRX2, GLRX5, GM2A, GMCL1, GMCL2, GMDS, GNB2, GOLGA4, GOLGB1, GPR132, GPRC5B, GSN, GTF3A, GTF3C6, GUSB, H2AZ1, H3-3A, H3-5, H6PD, HACD1, HAGH, HBE1, HDAC2, HDHD2,
HEATR1, HEG1, HEXB, HIBADH, HIPK2, HIVEP1, HIVEP2, HMG20B, HMGN1, HNRNPA0, HNRNPLL, HOMER3, HPCAL1, HS1BP3, HSPG2, HYAL2, HYOU1, ICAM1, ID3, IER2, IER3, IFNGR2, IGF1R, IGF2BP1, IGF2BP3,
IGF2R, IL15RA, IL17RA, IL1B, IL2RB, IL4R, IL6R, ILKAP, INAFM1, INF2, INPP5F, INSIG1, IQGAP1, IRAK2, IRS1, ISCU, ITGA2, ITGA3, ITGB1BP1, ITM2B, ITPK1, ITPR3, ITPRIPL2, ITSN2, JAG1,
JAK1, JUN, JUP, KCNMA1, KDM4A, KDSR, KIAA0319L, KIAA1671, KIF18B, KIRREL1, KLHDC2, KLHL3, KMT2C, KMT2D, LAMA4, LAMB1, LAMB3, LAMC2, LARP1, LASP1, LATS2, LAYN, LDAF1, LDLR, LHX4,
LIF, LIFR, LIPG, LIPT2, LOXL1, LOXL2, LPCAT1, LPIN3, LPP, LRATD1, LRBA, LRFN4, LRP5, LRR1, LRRC15, LRRC8A, LRRC8C, LRRFIP2, LSM3, LTBP2, LTBP4, LURAP1L, LYPD1, LYSMD1, LZTS2,
MACF1, MAD2L1, MADD, MAFF, MAN2C1, MANF, MAP2K3, MAP2K5, MAP3K14, MAP3K9, MAP4, MAPKAPK3, MAPKBP1, MARCHF4, MARCKSL1, MAST4, MAT1A, MBD1, MBOAT2, MCAM, MCM2, MCRIP2, MCUR1, MDC1, MDN1,
MED14, MED24, MELTF, MERTK, METTL21A, MGRN1, MIEN1, MMP2, MMP9, MOB2, MOV10, MPHOSPH6, MPZL1, MROH1, MRPS14, MSI2, MSRA, MT1X, MT2A, MTA1, MTCH1, MTHFR, MTMR14, MTRF1L, MTX2,
MVK, MYADM, MYCBP2, MYH13, MYH2, MYH4, MYH9, MYLK, MYO18A, MYO18B, MYOF, NARS2, NBAS, NBEA, NCKAP5, NCLN, NCOR1, NCS1, NDE1, NDFIP1, NDRG1, NDUFA12, NDUFAF6, NEDD8, NEK6,
NFE2L1, NFE2L2, NFIC, NFKBIA, NFKBIL1, NIBAN1, NID1, NIPA2, NIPSNAP2, NLN, NLRP1, NMT1, NOC4L, NOL4L, NOL7, NPC1, NR1D1, NR2F6, NRDE2, NRP1, NSUN2, NT5C, NTHL1, NUDT14, OAZ1,
OCEL1, OGDH, OPHN1, OPTN, OSBPL6, OSBPL7, OSTM1, OTUB2, OTULINL, P3H1, P3H4, PABPC1L, PABPN1, PAM, PAN2, PAPLN, PAPPA, PARL, PARP14, PC, PCDHGB4, PCDHGC3, PCK2, PCM1, PCMT1,
PDCD6, PDE4A, PDP1, PDPR, PELP1, PER1, PFKP, PGF, PGPEP1, PGRMC1, PHACTR1, PHF1, PHF12, PHF8, PHLDA2, PHLDB1, PHYHIP, PIK3C2A, PIM1, PJA2, PKIG, PKP3, PKP4, PLA2G12A, PLA2G4C,
PLA2G6, PLEKHF1, PLEKHO2, PLOD1, PLXNA4, PLXNB2, PM20D2, PMS2, PNPLA6, POFUT2, POGZ, POLE4, POLG, POLR1A, POLR3H, POLRMT, POMGNT2, POMP, POP5, POPDC3, PPARD, PPIF, PPM1D, PPM1F, PPM1G,
PPP1R15B, PPP2CA, PPP4C, PRDM15, PRELID1, PREP, PREX1, PRIMPOL, PRNP, PRPF19, PRPSAP1, PRRC2C, PSD3, PSMD3, PSME3, PSMG4, PTBP1, PTBP3, PTK2B, PTPN14, PTPN23, PTS, PVR, PXDC1, PYGB,
QDPR, RAB10, RAB20, RAB27B, RAB2A, RABEP1, RABGAP1L, RALY, RAP1B, RAP1BL, RB1, RCE1, RCHY1, RCN1, RCN2, REPS2, REST, RFK, RGMB, RHBDF2, RHEB, RHOBTB2, RHPN2, RHPN2P1, RIN1,
RIPK4, RITA1, RMC1, RNASEH2B, RNF10, RNF149, RNF166, RNF213, RNF40, ROCK2, RP9, RPL12, RPS6KB2, RPTOR, RRAGA, SACK1D, SAMD4A, SAMD8, SASH1, SBF2, SCARB1, SCCPDH, SDC1, SDHAF1, SELENOT,
SEMA7A, SEPTIN9, SERP1, SERPINB2, SERPINE1, SERPINE2, SERPINF2, SESN1, SET, SETSIP, SETX, SF3A2, SGMS1, SH3GLB1, SH3RF1, SH3RF2, SHISA4, SIAE, SIGMAR1, SIN3A, SIPA1L3, SKP1, SLBP, SLC12A8, SLC1A5,
SLC30A3, SLC33A2, SLC35E2A, SLC35E2B, SLC44A1, SLC44A2, SLC45A3, SLC61A1, SLC9A7, SLMAP, SMAD3, SMCO4, SMCR8, SMG1, SMIM10L1, SNRPC, SNRPE, SNRPG, SNRPGP15, SNX3, SNX4, SOCS2, SORBS3, SPAG9, SPATA2L,
SPPL2A, SPR, SPRY4, SPRYD4, SPTAN1, SPTSSA, SRD5A3, SREBF2, SRI, SRP68, SRPX2, SSBP3, SSH1, ST3GAL1, STAC, STARD13, STAT2, STEAP3, STK11IP, STXBP1, SURF6, SYBU, TACC3, TANC1, TANC2,
TAOK1, TBC1D17, TBC1D22A, TBCB, TBL1X, TBL1Y, TBL2, TBPL1, TCF3, TDRD3, TECPR2, TGFBR3, TGM2, THADA, THEMIS2, TIAM1, TIPIN, TKT, TMC6, TMED2, TMEM131, TMEM132B, TMEM138, TMEM14A, TMEM158,
TMEM243, TNC, TNFRSF21, TNFSF15, TOGARAM1, TOR3A, TP53RK, TPBG, TPD52, TRAF1, TRAF4, TRAK2, TRAPPC9, TRIB3, TRIM25, TRIM27, TRIO, TRIP13, TRIP6, TRMT2A, TRMT6, TRPC4AP, TSEN15, TSPAN3, TSSC4,
TUBGCP3, TWF1, TWSG1, TXLNA, TXNIP, TYMS, UAP1, UBE2D2, UBE2D3, UBE2E2, UBE2E3, UBE2G1, UBE2H, UBE2J2, UBR4, UCHL3, UNC13B, UNC45A, UNG, URB1, UROS, USP14, USP20, USP24, USP40,
VANGL1, VAPA, VCL, VPS13B, VPS41, VPS51, WASF1, WDR5, WNK1, YLPM1, YTHDF1, YWHAG, ZBTB40, ZBTB44, ZBTB7B, ZC3H11A, ZC3H11B, ZCCHC24, ZDBF2, ZHX2, ZNF281, ZNF574, ZNF771, ZNF8, ZWINT

Gene set: PMC8851354-Table 5.xlsx-Ruxolitinib Reg FD-bound-Supplementary Table 5 Genes Regulated By Ruxolitinib That Are FUS-DDIT3 Targets In MLS 402-91 Cells DDIT3
Study: PMC8851354
